Organism: Homo sapiens
Source: Harmonizome dataset TISSUES Curated Tissue Protein Expression Evidence Scores (part 3 of 3)
Set type: tissue
Association: protein-tissue associations by integrating evidence from manual literature curation
Measurement: association by literature curation

Genes, continued:
MAPK8IP1, MIS18BP1, PWP2, DYNLRB1, MYADML2, FBXO33, AKR7A2, SLC9D1, PLEKHM3, BICD1, KDM1B, NT5DC2, CC2D2A, FCSK, RALY, PBX1, LRRCC1, EVI5L, KCTD16, DCX, SPRY3, RABIF, DDX27, LRFN1, YLPM1,
ZNF285, P4HA1, PSEN1, BAG3, TOX3, IWS1, SOX8, HPCA, GGCX, RAB40A, RYBP, COQ10A, ADAMTS16, ATP12A, EPHA7, ADI1, STAC, HMCES, RABAC1, ZC3H12C, CCZ1B, YIF1A, ZNF835, C11orf68, MACROH2A1,
NXNL2, SGSM2, SLC11A2, SFPQ, SPAG16, PTS, COL20A1, MCEMP1, SDF4, ADAM11, TMEM67, NEK4, NFIX, SERPINA7, TBX2, RBM42, DNAH1, MYADM, PPP2R3A, GPHA2, ACSF3, RNF213, DTNB, PLTP, GEMIN8,
SLC16A14, DLGAP1, NT5C3A, ZNF23, LRP3, NTN1, COMTD1, EXOC6, RNF40, IL1R1, ENPP4, FHL1, BLTP1, MAPRE1, CHAF1A, GPR180, CNR2, GTF3C2, PTK2, TNS2, RANBP2, PCDH10, DDX19B, UVSSA, CHIC2,
OR2C1, RASL12, GDPD1, NSMF, CKMT1B, SNAP25, CLIC6, LRRC37A3, RGL2, B3GALT4, RSKR, ROCK2, ARMC6, CHD8, HIF1A, ACTL6B, ALG1, LEMD2, SOS2, UBE2G1, SLC61A1, LHFPL5, SLC22A8, ZNF317, SETDB2,
RNASE13, DYNLL1, GABRA6, MCF2, HYCC1, ARPC2, TMEM196, NRBF2, ANKIB1, MLF2, PLA2G5, DNAAF1, NSRP1, H2BC14, DSTN, ELAPOR2, HNRNPDL, TSN, PPP1R21, SYMPK, DYNC1H1, MATK, ZNF34, RBAK, TNFRSF4,
HSPA9, BAG5, TMEM65, ACSL6, ATRNL1, CLSTN3, DSCAML1, IFITM1, LIMCH1, SUV39H1, ELL, MBNL1, RPLP1, ACTR3, TNS3, STK16, SDC2, HOPX, UNC119, JMJD7, RHBDD2, MRPL50, PCDHB16, SNX13, MIR9-1HG,
MDP1, OGT, DPY19L1, CLEC1A, FDX2, CIPC, CHP2, ADD1, DCLRE1B, HCFC1R1, AGAP3, CCR7, C1orf87, LRTM1, ZC3H3, SPATC1, VCP, IPCEF1, FLACC1, ZNF41, STAC2, LCAT, PPP2R5E, PPP1R12B, BARHL1,
RRAGA, NECAB2, HSPA12A, AP1S3, SYT14, VIPR1, VSTM4, ADD2, RTF1, AP3S1, XPO1, INTS1, ISOC1, SEZ6L, MRPS25, MAP1LC3B2, CSE1L, RAB5A, KCNJ2, ATCAY, CORO2B, CHRDL1, ATXN10, NME8, CNTF,
NGDN, TAF9, GPT, ARHGEF10, ALPK3, TRIM6, PEPD, SLC25A44, GREB1L, ASMT, MSRA, RAB5B, FUNDC2, TTI1, TMSB10, COQ5, RHOA, CPNE5, PPP1CB, RPL37A, STK40, ZSWIM3, XPO7, SETD2, TMEM168,
ZDHHC15, FBLIM1, HECTD4, FGF12, PRKX, GPRIN1, RGS8, POLR2I, ZNF490, VPS26A, TSC22D1, XRCC2, H2AZ2, PCNX1, TLN2, COLGALT2, UBE2E1, CHRM5, OTUD4, CACNA1C, CDH13, UCHL1, TMEM11, PON2, PEA15,
ERAL1, ICAM5, SF1, PHF13, EAPP, SERTAD4, ATP2C2, COMT, PPIL2, UBQLN2, NFATC2IP, RAB42, RNF5, TPD52L2, PDE4D, TJP2, LRRC8A, ING1, DDX10, MAD2L1, SMARCAD1, MGRN1, NKX6-3, GGT5, LRRC41,
LGI1, DNAAF4, ERLEC1, PLCL1, CMIP, PHRF1, KLK7, TLR1, RNF13, PRKDC, SFRP5, CSDE1, SCFD1, TBC1D9, PSMC3, PRUNE2, PIGP, LMTK1, TPRA1, TARS2, CASP10, RBMXL2, RARG, PLPBP, CEP162,
ADAM23, CDK17, LARP7, TPCN1, EXOC2, PDE4A, OPRL1, TBC1D17, ZFYVE16, NEURL4, ZNF821, NOS2, BTBD3, ST8SIA3, FRMPD4, RNF175, PEBP1, PAFAH1B1, ZNF22, DNAJA4, SMIM3, MDGA2, ISCA2, BET1, SART3,
LTC4S, TRIM33, PDE7B, RGS9BP, CHI3L1, SSH2, COX18, PLK3, PTGR1, GASK1B, RPS13, BAMBI, CFAP20, TCEAL4, KCTD21, PCBP3, TRIM17, ABCD2, HDX, ABCC6, PI4K2A, BUD23, ZNF20, SH3GL3, SAA2,
PTPN2, ACOX1, CIAO3, ORMDL3, WASHC4, CPXM2, TANC2, IGSF3, GSK3A, MIXL1, EN2, PMCH, SEC14L1, CCDC184, ABCD1, SCN2A, NSMCE3, JADE1, ALPL, ZNF180, ACE, DRC3, ARHGEF6, UNC80, LRPAP1,
SERPINB6, SEPTIN3, ADRM1, TKFC, SCAND3, GGTLC1, DAND5, TATDN3, SSBP3, CLEC14A, ZIC3, SELPLG, UBXN7, NEFH, FEZF1, SLC16A12, ZNF318, VPS36, CYB561A3, DCAF12, TMX4, MARCHF1, CRY1, REM1, SCAND1,
LONRF1, ZNF300, ANK1, CABLES1, TMEM185A, ASIC4, MGP, PDPN, SFRP4, IFT38, FUBP3, IRX6, SHC3, SKIDA1, CX3CR1, MTCL2, MTMR4, TBC1D10A, ARHGEF4, DRC1, RHPN2, PRKN, BBS7, SPRYD4, TMEM132B,
SIK3, RRM2B, ZNF786, ALOXE3, CNTN6, THAP4, SLC16A3, DCHS1, TMTC2, MIA3, GOLGA7B, CIDEA, IQCN, DEPDC4, SV2C, DNAH2, IMMP1L, TSPAN12, ZC3H13, TDRD5, RNF4, GALNT16, PHYKPL, IL12RB2, PNISR,
AUP1, CIB2, EEF1AKMT1, LLPH, SHISA5, USP15, AVPR2, CMTM3, NCOR1, PDE6H, GK5, IER2, PNPLA6, ELMOD3, UBE2O, VAV2, PPM1D, ITM2C, HNRNPK, SRXN1, RCCD1, ADAMTS18, ERLIN1, TNFRSF21, LURAP1,
PRSS58, JPH4, HP, WDHD1, BPIFB4, KREMEN2, GJB1, EFCAB7, APBA3, EGLN2, ARHGEF28, HERC5, MOB2, ZNFX1, PAPOLA, TCEAL2, TASP1, LIMD2, DGKB, CASK, TIMP4, AMZ1, LILRA4, MADCAM1, TMPPE,
DNAJC14, EIF4G1, FTMT, GPM6A, DHTKD1, TLCD4, ADPRH, TPI1, IARS2, ZNF239, SRSF9, SLC25A51, LRRC49, DNASE2, FIBP, SYNE2, HNRNPLL, PJA2, SLC6A4, KCNK5, RIMS1, TRPM4, G6PC2, MLLT3, DNAH9,
EPHX4, TENM1, SSC5D, ZNRF3, FRA10AC1, CYB5D2, DAPK3, DPCD, FNIP2, HNRNPA1, CREBL2, HSP90AB1, UBE2L6, INTS5, RBP3, UBR7, HCK, DYNLT3, TMCO1, EFCAB5, CAMK2N2, PTCHD4, MYLK, COG6, PNMA3,
RLN2, PDZD4, GNE, REPS1, OSBP2, SMARCC2, PEMT, SHANK2, ASXL3, MYH7B, ZNF550, NXF2B, SORBS2, MAP3K11, NLGN1, CPED1, SLAIN2, MRAP2, ZNF710, ABHD8, CPSF3, UBP1, ZSCAN20, RAB9B, ST8SIA4,
DYRK3, HDDC2, SLC46A3, VSIR, NFKB1, KAT6B, LSMEM2, DICER1, FBXO17, MDK, ATP6V0A1, CARMIL3, MTMR9, GNB1L, ZNF189, TESMIN, ZBTB5, CASKIN1, RGS18, EXT1, CTSF, SLC6A12, ATP1A1, RASGRP2, PCP4,
HTRA2, KIF1C, ORM1, EPB41, ERBB3, GPR75, CETN2, TMED1, HYOU1, H3C6, ACTR3B, NGRN, SPRY4, SNX22, RAPGEF3, TSPYL5, EXOC3, HIP1R, PCDHG@, SPATA2, MYH2, CCN5, PHYHD1, RNF14, DIXDC1,
ISLR2, FDFT1, DBH, STK11, SYT3, ABR, YBX2, DNAJC21, TM9SF2, RPS3, DOP1A, PNPLA8, FGFBP3, THAP1, ARHGAP26, BPTF, DLC1, RC3H2, METTL6, PDCD6IP, RTP1, LYPD6, TIGD1, MZT2B, SRSF7,
FANCF, NPTN, ZRSR2P1, COPE, ATP13A4, KRT5, EIF2AK3, MPP7, AAMP, KHDC4, EMID1, BPIFB2, PITRM1, CTF1, SCG5, NGEF, MICAL3, LGI4, TMEM53, MAD2L1BP, HS2ST1, LRRC26, EPHA5, CNTNAP4, C6orf120,
RBM5, CHST8, H3C11, PDZRN3, PHF2, ITPA, ZBTB4, FGF14, AVIL, AFM, CREBZF, CACNA1A, NLGN4Y, CGNL1, CHST1, NAGK, GBP4, EIF3C, P2RX4, GPR6, SLTM, KIF4A, SKAP2, RCC2, INSR,
CDKL1, BAG4, ZC3H12B, CFLAR, MCM6, SRGAP1, PABPN1, SEC13, LRRTM1, PHACTR3, ZBTB44, RAPGEF6, ANGPTL5, TBPL1, ZNF629, PVALB, WSB2, EXD2, SASH1, STXBP1, GRID2, RLN1, TMEM237, CRACR2A, NSG2,
STARD9, BRF1, REXO1, KNL1, ZDHHC16, DNAJB9, KIF15, SARM1, COG7, ZNF263, VIM, ENTREP1, SLCO3A1, NCOR2, FOXE1, ARHGEF10L, HSPE1, APBA2, PATE1, ATP5F1D, SOD1, PRKACB, TCEAL7, HMGCS2, BEND6,
ARRDC3, RBM33, ADAMTS6, MMP15, ZNF862, CYP2U1, CD226, ABL1, NPSR1, MPST, KDSR, LACTB2, TLK1, RAB6A, CHRNA3, PJA1, UQCC2, TUBA8, CPAMD8, ST8SIA5, NOTCH2NLA, MARCHF4, ABCA8, TRIM23, ATP2B4,
SLC25A16, BTBD9, PRKAA1, RXFP1, SLC10A5, MEAK7, GPR26, SRP9, PYGL, STOX2, DENND2B, FADS6, CD80, MKKS, SLC48A1, MRPS21, FAM156A, PCDHA4, PDGFB, KNG1, ASH1L, PMS2P1, EIF3M, KCNIP1, PRND,
EPB41L5, AKNAD1, THOC3, PPM1L, ADGRG1, MAPK8, TMEM115, HAUS2, POGK, EFNB1, PRKAB1, MARVELD2, GTF2IRD1, KPNA4, NPDC1, RNF7, NR1H2, SLC2A13, CHSY1, MCF2L, DNAJA2, VWA3A, SAP30L, NMS, KIFC3,
ZBTB42, CDK5R2, AKR1C3, ARHGEF18, SIGLEC9, ALCAM, VPS8, MX2, MTHFR, EPHB1, OGDHL, MAN1A2, SLC16A1, KLF3, TMEM231, PRKRIP1, HLCS, RPL23, UTS2B, SSBP2, DUSP22, SLC8A3, RRP8, DOCK7, FNDC9,
ATP2C1, EFCAB12, B3GALT6, RASSF8, IL1RAPL1, SNX10, EGR2, CAMSAP3, ZFAND2B, ZHX3, MANEAL, ACVR2A, EDNRA, LUC7L2, GARIN2, SMN2, BID, TMED10, KIF1B, OTUD3, DMBT1, AMOTL1, RUNDC3A, TMEM151A, NRAS,
MPC2, ASB7, P2RY11, TMCC2, TEX2, ELOVL2, SLC5A4, MYBBP1A, RAN, ADRA2C, H4C5, HIVEP3, USP54, RAB34, ARL2BP, RPSA, SPCS3, EPHB6, SFR1, ATP6V1F, MXD1, TPP1, SHISA4, H2BC9, C1QC,
CCDC3, FOXRED1, TTC19, ATP6V1E2, ADORA1, ZNF286A, DST, ACE2, DPY19L3, HPCAL4, ZNF644, GABRB1, TCF19, AQP4, EIF3CL, ZNF333, GLB1L, FAM120A, PHF8, CIMIP2A, GADD45G, GFRA2, FOLH1, SORD, LMTK2,
BPIFB3, AGFG2, HMGN1, CAPN12, RPP21, MMD2, NDUFB7, WWP1, GATD3, SESN2, RALB, FNDC5, TCF7L2, MTRFR, SRSF2, POLR2B, BRPF1, TRAPPC2L, PTPRN, HTR2C, NPIPB3, PLEKHA3, TRAPPC2, MRPL45, VIRMA,
DPH1, EIF5A, RCVRN, NGB, PEDS1, SH3GLB2, DRAM2, OR7A5, NOP58, RALGPS1, PLSCR4, AGBL4, SMPD2, ELK3, DRAXIN, ZNF10, SLC38A2, LRTOMT, NAA15, TARS3, MRPL10, MITD1, P2RX2, KRTAP5-2, DDI2,
ARHGEF11, PPP2R2D, F8A2, P4HA2, RBP7, TSSK1B, KCNH5, ST8SIA2, SEC24D, TAS2R10, TMEM176B, TTC9B, NOVA1, EGLN3, HPRT1, GMEB2, OLIG1, ACTR6, FBXO40, MAB21L2, SNRPD1, INPP4B, ACAD8, MICAL2, ZNF649,
CHMP4A, SLA, UTS2R, YWHAQ, TNR, RFPL3, DLGAP4, TM7SF2, CS, PSD2, ZNF512, PGBD1, HIGD2B, SLITRK1, MRPL57, KIT, ACTR1B, ASPNAT, ZNF497, DOCK8, KNDC1, USP32, RNF26, PEG10, SREBF1,
DPF3, TECR, GM2A, GNG3, GUCY1B1, ANKRD6, ZFAT, CYTH3, ANAPC2, IRX1, CAMSAP2, SNORA29, IGFBP3, HOMER1, WNK3, CBLN4, MOBP, ADGRL3, FBXO22, DRD1, ZNF777, KCNJ4, GRAMD1A, IGDCC4, KCNS1,
FAM187B, RGS20, MFSD12, AREG, TMEM192, SMOC2, ZXDA, PPP4R2, SYNGAP1, LAMTOR4, FBH1, LHX6, KLHL5, SLC38A7, DTHD1, STAT1, PPFIBP1, DBR1, TRAP1, ZMPSTE24, SIRPA, C4A, TMTC4, DHX16, RPE,
SETD6, SOX2, FOXR1, SH3PXD2B, PI4KB, GPR162, FSCB, RCN1, IFNA1, SAR1B, TOP3A, MBOAT2, PDHB, NREP, DCLK3, SPPL3, GFRA1, C1orf115, MPI, TPST2, JAG1, ATP4A, SYNGR3, MACO1, LDLRAD4,
FMO3, TRO, ABHD16A, SLC67A2, CCP110, TMCC3, ACTR1A, VWC2L, EXD1, PRKCG, GBP3, LSR, IFI6, PRDM10, ATP6V1E1, EIF2AK1, SLC35E2A, CBR3, MTFP1, PCDH15, ARHGAP45, AARS2, KCND1, DHRSX, SEC11C,
P2RY13, BCR, HEY1, RPGRIP1, SPOCK3, ATP11B, TRHR, CPLX4, PHACTR1, UNC5A, NPEPPS, SLC66A2, NRBP2, SPSB3, ARHGAP28, CCAR2, MCC, TOR1AIP2, KIRREL3, SMG5, KARS1, CELF4, PHKA2, COX7A2, MLN,
PSMB3, CSGALNACT1, KLF7, FRS2, CD4, MAMSTR, GRIN1, SEM1, OR51B5, CCSER2, KCTD1, GNB2, EPHX3, SLC25A5, RSL1D1, ZNF124, NR1D2, TMEM223, CLTCL1, CSNK1D, GOLT1B, ACBD3, UBR1, USP35, BAHD1,
RALGAPB, HSPA1A, PTCHD1, RLIG1, TBC1D1, FAM111A, RPAP1, GEMIN5, ITPK1, BCO2, PLXNA3, PCDHA5, MAP3K2, OR2S2, PIF1, NOL10, TMEM182, EFS, EEPD1, ZBTB49, AP1B1, C2CD2L, SERPINA3, DDX56, EFNA2,
SEZ6, GRM2, UBAP1, PHLPP2, ZSWIM6, SLC12A4, PHLPP1, P2RY6, PFAS, NETO1, ANKRD7, CKM, NDRG2, PA2G4, RPLP0, NEXMIF, NOC2L, AKAP10, BRAF, NCLN, METTL21A, TACO1, FKBP1B, ANKRD34B, RBBP9,
DACH2, RASD1, QKI, DDB1, ANAPC4, SMPX, SPA17, ANAPC11, DLG1, CMPK1, TMEM132C, THPO, ISY1, UQCRC2, PFDN5, CADPS, MISP, SPNS2, RHOBTB3, JAG2, SLC19A2, TMC7, MCHR2, ZNF501, CDADC1,
PYGB, EXOC4, ANKDD1A, MS4A8, CCL5, ZNF577, GPD2, NANP, SLCO2A1, CDC26, MCL1, C2CD3, NENF, PTGDR, CES5A, ZNF211, KLK8, PLA2R1, GNG7, COX11, NR4A3, RXFP3, RPL18, PLA2G4B, CBS,
RSAD1, EPS8, CRELD2, DZIP1L, MTRES1, HEXA, ACAD10, ATF7, VILL, SERINC5, SYNM, ZZEF1, SLC25A24, TLL2, APP, RASGEF1A, INPP5A, ANO2, TAS2R19, KCNIP4, PADI2, CDH18, SELENOW, RNFT1, PMS2P3,
XPO6, NDRG4, KCNK4, NBPF12, WDR1, TBCK, HSD11B1L, EGFLAM, IVNS1ABP, APOD, GLRX3, TPH2, RGS5, ZNF587, MRPL46, LILRB4, ENTPD2, SNUPN, SLC25A18, KCNA1, ELN, AGPAT4, GEMIN7, EIF2A, ZFYVE21,
CTNND1, MAP7, SRD5A1, ZNF143, LRCH3, ODAD2, UBL4B, MARK4, CRB1, ERF, CHMP2B, RASSF1, ANKMY1, NELFA, IRAG1, NCEH1, LMBRD1, MYL6, PSEN2, NTRK1, AKAP13, CCBE1, RPL3, BECN1, NKAIN2,
MAPK8IP2, GLMP, PLS3, KIAA0753, PLEKHM2, CDC34, CEP290, COTL1, GAPDH, PGM2L1, BRCC3, OPN4, PCDHA2, KCNMB3, WDR35, AIF1L, DDX5, RAB5C, SGPP2, COMMD7, PFKM, PER1, CD84, PCSK6, NFKBIA,
STRIP2, RPL26L1, ZNF765, COL4A1, LRRC24, AKAP1, APLN, TIMM17A, DDX59, SYN1, ELMO3, PPIP5K2, TBCB, STAG3L3, AGPAT1, SAMHD1, ACP2, NDUFB4, PCDHB7, DDR1, TYSND1, ATP5MC3, CCDC30, MBLAC1, CDC6,
SUGT1, PYGO1, UBR5, ALPK1, SMPD3, AGO4, ENC1, DLX1, WARS2, ATAD3C, NOP14, EIF2AK4, PDGFRB, LRP2BP, OR2L13, TRAPPC10, FAM20A, PER2, CLSTN2, MS4A5, ZEB2, ID2, AP5M1, CFH, IGF1R,
BST1, UTP23, HPF1, SLC4A8, TRAM1, ASXL2, NLK, CCDC88A, RPS24, SIRPB1, MTRF1, TRAFD1, SIPA1L3, SLC43A2, DNAJC24, PNOC, MAPDA, PTPRU, WWP2, SH3GL1, H4C6, BIRC8, VSNL1, PTPN4, HMGN4,
NIPSNAP3A, MALSU1, SEC23IP, RAP2C, CEP85, MAPT, NLN, ZDBF2, UBLCP1, LMNA, ACSBG1, RALBP1, IL15, SV2A, GSKIP, SQSTM1, TSLIG3B, PPP2R2B, CEBPD, ITPR1, RNF181, ZFP1, ZNF212, NPPC, CTNND2,
PCDH8, RAB35, PDCD1LG2, TMEM63A, SUN1, LCMT1, PSMD10, CRAMP1, RAD52, ZNF92, POLDIP3, TRAPPC8, H2BC18, KYAT1, NRCAM, SCN3B, NTNG1, ZNF253, ZNF84, ADARB2, MED23, FMNL1, TMEM94, SLC25A30, DALRD3,
BCOR, CACFD1, ZNF687, SLC30A3, MLH1, CILP2, MRFAP1, RAI1, NDFIP2, TNRC6B, LMBR1, SLC1A3, FAM193B, CYP2E1, PRTFDC1, SEPHS1, ZSCAN2, SDCBP2, KCND3, STON2, CDK5, PICALM, INO80C, FBRSL1, AGAP1,
TOP1MT, CGRRF1, NETO2, CGB5, PALD1, BRD9, RASA3, PSMA7, GCLC, TSR1, SEC63, TPT1, MYL6B, ARHGAP5, ZNF700, ABCG4, TSPAN11, EBPL, DBP, NRXN1, ZNF570, ZNF530, GPR183, FARP1, SCNN1D,
SNX33, WDR33, RBBP6, PAFAH1B2, AMY2B, CBX1, MTAP, GPR84, HRAS, CHKB, CCKAR, OSBPL6, SLC22A9, XPO4, ADGRL1, FAT4, GPD1L, ART4, ARPIN, DMRTC2, POLM, KIRREL2, SNX7, ZFYVE26, ST13,
DHCR7, RNF150, ACADVL, ADAM22, CRTAC1, TUBB, IL36A, NAP1L6P, CYRIB, ECD, TAFA1, TFAP4, SF3B1, TRMT2B, SPZ1, KIAA0586, POMT1, RNF130, ALK, PPP2R2C, DRD4, ANKRD19P, NDEL1, CDK16, CDH3,
PGAP4, ZBTB26, UBL4A, STX17, HARS1, ENTPD1, YPEL1, GALK1, THNSL1, LRG1, DNAJC27, DLL4, GOLGA8B, DYNC2H1, KLHL21, RGS4, TIMM23, CACNG2, ZNF630, NPAT, YTHDC1, DXO, PLCD1, PTGS1, ATL2,
DNTTIP2, SRSF1, RPL28, ZNF346, DNAJC4, GCA, TCF20, H4C12, WFIKKN1, IL17D, KRT6A, NEU3, SAXO4, EARS2, UBASH3B, ZPR1, GPRASP1, DDOST, TMEM248, EHD2, RAB31, NRSN1, ALG3, CACYBP, KIAA0319L,
ZNF491, HM13, HMGN3, PLCL2, RPS6KA2, ZC3H15, CDC25B, MID1, PARD6A, SBNO2, INPPL1, PRRC2A, CDT1, PROM2, TMEM120A, SEC16A, MST1L, ECHS1, LDHB, COX5A, CSDC2, TRAF2, HIC2, MAGI3, GREB1,
MYRIP, SUN3, CLOCK, CIDEC, SLC2A14, SGMS1, BCAT1, PRMT3, GALNT8, CTXN1, NACAD, ZNF618, MAST1, GPR25, ZC4H2, TGFB1I1, FGF17, SPRED2, ARHGAP39, RBM6, DNAJB2, GPC1, SLC18A2, LPAR4, PHACTR4,
CLN3, COL24A1, NAP1L1, FBXO11, ALX1, C5AR1, FOXG1, EIF5A2, CPNE4, POLR3E, FAM107B, ERCC4, SPECC1L, AURKC, PLAAT3, ELMO2, CPD, RPL18A, MDM4, MB21D2, BNIP3L, PPHLN1, CNIH4, KCNK1, PHIP,
SPOPL, UNC5B, ZBTB43, ZNF860, ARHGAP36, AHRR, GTSF1L, ATP6AP1L, PIGA, SAMD4A, TRIM47, BOD1L1, BEX1, TOX, PSME4, NLE1, IL20RA, RHOQ, DENND4A, ABCB1, MND1, TMEM120B, TMOD1, ECE2, GTF2H1,
ALG1L1P, ME3, TTLL7, LACTB, WSB1, ACADL, SLC5A7, TBC1D9B, FGF9, ZNF609, ENO1, SZT2, SBF2, ZNF229, CDK5RAP1, RBSN, ENOX2, ZRANB2, GTF2H2, TMC1, NBL1, RHEB, ATP1A3, ADAD1, GOLGA2,
QRSL1, CORO1B, C4B, PFKP, FUCA2, KLC4, PAIP2, FGF13, PSTK, UBAC2, PMS2, MYO9A, MTSS1, LETMD1, NLRP11, SAC3D1, KCTD8, HTR1A, IRF8, PTH1R, PPP2R3B, RIPK3, PPP4R3B, SH3RF1, SPTBN2,
TEX29, RNF8, ZNF813, LHX2, FASN, CCNO, ZP2, SEC14L5, ADAMTS5, RAMP1, GIMAP1, C15orf61, LRFN2, FYRD1, TUBGCP2, SSR4, FLNB, CNOT9, MRC2, KCTD4, CRYM, IQSEC1, CCDC180, SPINK2, SIRT2,
RNPEP, ZNF526, DNALI1, UTP4, ATAD1, CRTC3, HOMER3, ARSK, NAIP, ZSWIM5, PI3, RPE65, NKPD1, CWF19L1, ZNF276, SLC27A1, HS6ST3, LXN, EVI5, SPTBN4, ZFHX2, DIP2C, GRID1, SLC38A11, RTBDN,
ARFGEF2, EBF4, MAP1B, PAXIP1, SERINC1, CARM1, CELF2, EPB41L1, ULBP1, AP2M1, POMC, RPP38-DT, LIMS3, PSME3, PNPO, YWHAE, SLC6A8, NPR2, NCOA7, FGD3, LHFPL1, KLF8, GTF3C4, CYP1A1, SMAP2,
ZNF350, RUSC1, SDC3, TEP1, ERP29, ZIC2, PCM1, ZNF620, AGPAT5, KIF20A, TDRD7, FEZF2, ZNF639, TMED4, SOX5, SLC19A4P, ISOC2, SULT1A1, CAMTA1, POMGNT1, CNKSR2, C1orf35, CYBC1, TMEM234, CDC42EP2,
FASTKD2, TTLL1, FMC1, CARD8, PLEKHG4, OR6A2, GALC, DOK5, AASDH, AHCTF1, SIAH2, EDEM3, EPN2, ACTL7B, OGFOD2, ERP44, PRKACG, PLD3, MYBL2, TIMM50, TAP2, TEX264, TRMT1, BCAS1, SLC2A3,
SCIMP, TBCE, SEMA5B, CENPK, DIS3L, TIRAP, PIGT, KCNK10, GPATCH11, ATP6AP2, PRKAG1, TIGD7, SEPTIN11, DUOXA1, NRBP1, NSD2, SLC2A5, TAS2R30, LRTM2, EPM2A, VAX1, UBE2F, RAB14, PCDH18, PTGDS,
CAMKV, TEKTL1, PPIB, NRGN, NDST4, WNT10A, ECHDC1, CUL4B, NOL6, ATP11A, RHPN1, MXRA8, FAAH, COBL, BABAM1, RAB33A, RAI14, LAT2, ATP10B, ERGIC1, CHAD, FZD3, EFNB2, PGK1, MON2,
NUDT16, SERTM1, C11orf87, ATP6V1G2, MKLN1, HCFC2, ARTN, WIF1, GUSBP1, RPL27, SNN, OTUD7B, CCT4, NAV3, CEP104, GPR142, TAF13, GRPEL2, ANKLE2, B4GALNT1, ZNF518A, NEUROD6, ZCCHC10, ST18, NOP56,
ZFP3, BSCL2, PLPP4, PDXDC1, ECT2L, PLPP3, KRAS, GABRA1, DGCR2, PRDX6, RRP12, WRAP53, TRPC1, ATG9A, EZH1, PIK3R2, HSPA13, CTIF, IFT140, METAP2, SCN1A, CXCL12, CPXM1, IMP4, ZNF696,
MIPOL1, TBCCD1, QPRT, ARL6IP5, AMPD3, AFF4, COBLL1, PCDHB10, RNF182, RBM26, TMEM167B, CLIC3, LRPPRC, HSPH1, KMT2A, MT1H, HAX1, CDHR1, SPATA32, ITM2B, TMEM106B, CCS, MRPS6, ADAMTS13, SLC25A6,
DTYMK, CASQ2, PRR12, GPBP1, ALDOA, ZNF665, COPS3, INTS9, RIOK3, TMEM170A, DNAJC1, WDR48, SCCPDH, COQ7, METTL1, ZNF573, NLRP3, SPATA9, RPP25, TMT1B, NR2E1, LCOR, RBM22, FAM50A, CRH,
ARID4B, STAG3L2, UMPS, PCDHGA1, PRICKLE4, ZSCAN12, INSIG2, TMC6, PRKY, PKP4, IFNA5, USP31, CACNG7, BCHE, TRPC5, PDE4C, DTX1, NCBP2, PYROXD1, TNFAIP1, PHEX, LTN1, SLC4A11, PMM1, COQ10B,
RTCA, EXD3, HIBCH, UBQLN1, CHRNA7, ZNF454, VOPP1, RDH12, ROMO1, METTL13, CCDC25, TMC2, ZNF202, SYT16, OPA3, DNLZ, MAP1S, RNPS1, TMEM17, MRPS17, YY1AP1, MYO3A, NUP153, VDAC2, PKN1,
SLC35F1, PARP2, TP53RK, CGN, HK1, DNAJC9, SLC44A2, USP43, CHCHD10, PTPN13, AGTRAP, NGF, CSRNP2, CA4, REXO2, STX10, C2CD2, RBMY1A1, EIF3K, ARHGEF25, SLCO6A1, BMAL2, GRIK3, EPB41L3, SLC9B1,
PRPF40B, LGI2, BCL7A, TMEM132A, FLRT1, SYNCRIP, ZC3HAV1, PGM1, MCTP2, PLK5, RGR, ESCO1, PITPNM3, ATM, SOCS2, FAM163A, PTER, HR, DNAJC15, ETNK1, ADGRB3, ZNF138, ARHGAP31, RHOB, NTF3,
GABRA2, INTS3, TACR1, PSMA4, MISO1, FNDC7, PTH2, MME, PDILT, SYT13, PHACTR2, NLRX1, CUZD1, ZNF423, DAGLA, TRMT5, CD47, PLEKHG1, S100A6, PACS2, DYRK2, CABS1, GFAP, MPV17L2, RAB13,
UPF2, PPARD, GNA14, DDX28, CPNE7, EMC4, CRTC2, TIAM1, UBA6, RPA1, PKP2, NAPEPLD, SIN3A, LY6E, PRMT2, PTPRF, CCL3L1, CISD3, HAUS8, GLRB, LINC00862, LNX1, ARHGEF17, IDH2, ING4,
ABHD17A, MRAP, CLCA4, PSMD14, DDX47, CSRNP3, KCNJ3, SLIT3, MIEF1, PRKCD, PCDHB3, GBA2, FBXO9, NKD1, CREB3L3, GBP5, BOLA2, ISG20L2, SCP2, ABHD13, KANSL3, SERHL, CYTH1, ZNF592, UNC5C,
TMBIM6, DNM2, GPR65, SDHB, LSM5, PIK3R1, GHITM, STXBP6, EPO, PUF60, ATP2B2, CLCA2, WDR11, WASHC2C, MLLT11, GAS2L1, TTC7A, HENMT1, NIPA1, FICD, PCDHGC4, LRRN2, PLXNB1, NMB, BCORL1,
COMMD6, SMO, EIF1, H3C12, MYO1D, SAFB2, DDIT4L, CCT7, PACS1, TALDO1, BARD1, H4C1, MSTO1, KCTD15, TMX1, GPIHBP1, MICOS13, ANKRD12, CBLN2, PAPOLG, APOA1, ADCY9, LHFPL3, TRIM52, CYP11A1,
ITGBL1, ATP1B3, RIN2, RETN, ALLC, ATP6V1H, RIPPLY3, THYN1, JMY, RPUSD3, HS3ST2, ATP5MG, SLIT1, IFRD1, KCNE4, PTBP2, SOX14, SRGAP2, MYH11, PHKA1, GARNL3, SMURF2, TRAPPC9, RPTOR, CPNE8,
VPS39, ANKRD17, POLR2A, MIB1, LLGL2, LRP12, RUNX1T1, BDH2, MDFI, ZC3H7B, GSTK1, GPX8, MAP2K4, DCUN1D1, TRAF3IP3, SERPINA1, HHAT, LZTR1, MRPS18B, AZIN1, NDFIP1, MTERF2, MCAT, FGR, GNAI2,
GHSR, ASB9, PTPN18, CFAP263, SUMO2, APH1A, NARS1, PSAPL1, ABHD3, AP3D1, ATP5MC1, PCNA, OBSCN, NIT1, SPTBN1, IZUMO4, FMN1, PRSS55, YME1L1, NAP1L2, SNX15, RUFY2, EEF2, CACNB2, LNPEP,
TCF25, GPR27, ASIC1, HEATR9, CPLX3, ITGA7, RNF146, CNR1, LPCAT1, POLR1D, NTRK2, LRRN3, SHANK1, CADM2, LONRF2, ZSCAN18, CPNE3, HUWE1, NEU1, RNH1, RBBP4, GRWD1, SLC22A1, MT2A, SLC6A1,
CPEB3, CARS1, GABRD, MAG, NCOA3, BAHCC1, FBN3, TTL, ALAD, TXNL1, GNG2, GPR132, IMPA1, RSPO2, NDUFB6, YIPF1, NEUROG1, TAMM41, GAPVD1, SDF2, CRIM1, ENDOG, ABCC4, ARRDC2, PTH2R,
ACOT9, TMEM216, GPR176, CALR, MTMR1, RNF135, OXCT1, KLHL1, ZNF585B, TRIM26, RNF11, KCNN2, PRMT7, TSHZ1, ZNF221, TMEM233, APBB3, ATXN2L, GLI3, ZNF451, RP2, WAC, GRIK4, FRMD4B, ARL10,
ATXN1, PDHA1, GPX7, GPATCH3, EXT2, MRE11, DHX9, GABRA5, NAV1, DMTN, HSPBAP1, CHRFAM7A, ZNF536, SPICE1, RAPGEF4, HDAC6, VPS13A, DERL2, MRPL55, H4C3, ZNF646, RACK1, BTN3A1, UGGT2, TELO2,
SNX27, SERPINH1, PUS7, C1QTNF8, ASAP2, CNTN3, LRSAM1, TMPRSS11E, DIP2B, ALKBH4, COX14, CALCB, GABARAPL2, HTR2B, KDM4A, ROR2, ZNF319, SC5D, RAC2, PDGFC, SEC61A1, FRYL, FAM90A1, AKNA, TMEM35A,
ZNF133, MYO5B, CSF1R, EFCC1, CHST3, UBE2W, KCNQ2, FGD1, ZBTB37, MPHOSPH10, GPR39, MAP2K3, HIPK2, DSCAM, KATNIP, EED, SUSD1, GINS2, SLC6A3, PCDHA8, EIF1B, DUSP11, KIF6, MICU3, PHF6,
KCNG4, EXOSC7, GH1, RIMS3, PIGU, USP39, PPP2R5A, STX11, MYH10, SLIT2, CDCP2, ARMC3, RPL7A, F2, VCAN, DUT, RSPH4A, FNDC3A, MUS81, ZNF407, HECTD1, HSDL1, IRF2BP1, CLPX, ZFYVE27,
MARS1, WDR18, DPYSL5, VHL, SLC26A10P, PTPRG, GNB5, GRK3, EDNRB, DNAJA3, CELSR2, CAP1, DPM1, PNMA1, GALNT14, GPR37L1, HOXA10, SLC2A12, KDM4C, TMEM268, PPP1R3B, OAF, OPHN1, STAM2, INSL5,
TOE1, NR1H3, CEP68, OTX1, MORF4, FABP6, TFRC, RAB10, EIF3E, CTC1, PITHD1, PCDHA10, CELSR3, ROBO2, SEMA6A, MYT1L, CCM2, RIC8B, PAFAH2, RPL6, PRKCZ, PPL, IFI44, PREPL, EFL1,
STK39, FAM3A, PHF14, SRRT, FABP7, ZDHHC8, NEUROD4, DUSP8, ABHD1, DZIP1, TANC1, ADRA1A, NFU1, PDP2, TMEM181, GTF2IRD2B, ELAVL2, CABP7, KY, ATP6V1B2, YWHAH-AS1, MRM3, RNF207, GSG1, CYBA,
ACTN1, PTN, PRSS12, ATAD2, PDE10A, PPP1CA, PHC3, CYB5R5, TMF1, IGF2, MYO6, SYT10, CFAP418, CCDC78, IP6K3, MEGF10, SERPING1, AKAP9, SLC8A2, HCN3, CPS1, DGKH, CDH5, CD200, UQCRFS1,
R3HDM2, DHRS9, ARK2C, MIOS, QPCT, AACS, SLC20A2, KCNH2, EPHX1, H3C8, AMZ2, MAST3, AP3B2, THAP11, RBM39, DNMBP, TIMM10, BIN1, HEBP1, MAD2L2, ZNF154, LAMTOR3, PCDHGA10, MRPS2, ATP7B,
AIFM1, USP9X, ATP6V0A2, CDH8, FOSB, BKGD, GSTM2, TFG, ARMCX4, MINAR1, CPA2, CDK5R1, CWC15, NDST2, DDX60, ASRGL1, PDYN, ELOVL4, FAM168B, MTCH2, COL21A1, RERGL, DAAM2, BBS1, TRIML2,
PCSK2, MAP4, MRO, LARP6, OTX2, OGG1, PPID, HHIPL1, CAND1, SLC24A4, USP37, ZBTB22, DAO, TAOK2, FTH1, RIGI, LRRC7, NRP2, AFDN, PDCD5, MECR, RRP9, MPHOSPH6, ATP6AP1, NXPE3,
ANP32E, TUBB4B, DLX5, COPG1, CST9L, SH3TC2, RASGRP1, IMPDH1, SNX29, ASMTL, KRTCAP2, PHC2, CACNA2D3, ATXN3, ATF2, DEFB4A, MMAA, TRAF5, CDO1, PIGM, TRIM8, BRSK1, DSEL, ZNF680, AOPEP,
LYPLA1, C1orf174, NT5DC1, NDUFAF4, GALNT15, SENP2, DNER, MGST3, SEPSECS, FAF1, CSNK2B, BROX, ZNF35, PCDH11X, PSAP, SMCHD1, NDUFV3, NAPG, LANCL3, OSTC, TRIM24, ETNPPL, MCM3AP, TDRKH, HBA1,
CCT5, B3GALNT2, ETV1, SLC17A7, PKM, TOB1, TMEM186, SCD, TEAD2, IMPACT, CFC1, ZNF214, NR4A1, GPC6, ADCY6, THAP9, PHF23, METTL14, STAMBP, ACBD4, FASTK, NDUFB1, DNAJC17, SYNPR, PLEKHA4,
ZNF596, TGFBR3, GRTP1, FNDC1, ARID1A, MAD2L1P1, KSR1, CEMIP2, DDX3Y, DDX51, ZBTB41, TNFRSF11A, HACL2

Set: brain
1: The portion of the vertebrate central nervous system that constitutes the organ of thought and neural coordination, includes all the higher nervous centers receiving stimuli from the sense organs and interpreting and correlating them to formulate the motor impulses, is made up of neurons and supporting and nutritive structures, is enclosed within the skull, and is continuous with the spinal cord through the foramen magnum. Also named encephalon. 2: A nervous center in invertebrates comparable in position and function to the vertebrate brain. (BRENDA Tissue and Enzyme Source Ontology, BTO_0000142)
